# regulation of retinoic acid receptor signaling pathway

Organism: Rattus norvegicus
Source: Gene Ontology annotations
Aspect: biological process
Evidence codes: ISO sequence orthology

Any process that modulates the frequency, rate or extent of retinoic acid receptor signaling pathway activity.

Genes annotated directly (3):
- Akr1c3 (aldo-keto reductase family 1, member C3): involved in, ISO
- Cyp26b1 (cytochrome P450, family 26, subfamily b, polypeptide 1): acts upstream of or within, ISO
- Snw1 (SNW domain containing 1): involved in, ISO

Further genes annotated to more specific terms (12):
Asxl1, Calr, Cnot1, Ctbp2, Dhrs3, Ezh2, Klf2, Nr2c1, Pramex1, Tgif1, Trim16, Zfp536

Identifier: GO:0048385
Synonyms: regulation of RAR signaling pathway; regulation of retinoic acid receptor signalling pathway
Parent terms: is a regulation of intracellular signal transduction
Regulates: regulates retinoic acid receptor signaling pathway
Child terms with annotated genes: positive regulation of retinoic acid receptor signaling pathway (5); negative regulation of retinoic acid receptor signaling pathway (8)
